Set: depressive disorder, major; bipolar disorder
Species: Homo sapiens
Database: Harmonizome dataset GAD Gene-Disease Associations
Description: disease cluster belonging to disease group psych (Genetic Association Database)
Set type: disease
Association: gene-disease associations curated from genetic association studies
Measurement: genetic association by data aggregation from genome-wide association and other genetic association studies

Genes (8):
- BCR (BCR activator of RhoGEF and GTPase)
- GABRA1 (gamma-aminobutyric acid type A receptor subunit alpha1)
- HTR1A (5-hydroxytryptamine receptor 1A)
- MAOA (monoamine oxidase A)
- PLA2G4A (phospholipase A2 group IVA)
- SLC6A4 (solute carrier family 6 member 4)
- TPH1 (tryptophan hydroxylase 1)
- WFS1 (wolframin ER transmembrane glycoprotein)
